# small fiber neuropathy

Organism: Xenopus tropicalis
Source: Alliance of Genome Resources disease annotations
Evidence codes: IEA electronic annotation

A neuropathy that solely or predominantly affects small myelinated A-delta (Aδ) fibers and unmyelinated C fibers resulting in sensory changes, autonomic dysfunction, or both. Common symptoms include burning, sharp and/or deep pain, allodynia, hyperalgesia, thermal and pinprick hypoesthesia, dry mouth, dry eyes, constipation, bladder incontinence, orthostatic dizziness, sexual dysfunction, red or white skin discoloration, or trouble sweating.

Associated genes (1):
- mhc2-dab (major histocompatibility complex, class II, DA beta): implicated via orthology, IEA based on HLA-DQB1 (Hsa)

Identifier: DOID:0070701
Synonyms: SFN; small fiber neuropathies; Small Fibre Neuropathies; Small Fibre Neuropathy; small nerve fiber neuropathy
Parent terms: is a neuropathy
